Organism: Homo sapiens
Source: MSigDB 2026.2.Hs, GO biological process

Members (43):
AKAP6, ANK2, ASPH, ATP1A2, CACNA1C, CALM1, CALM2, CALM3, CALML3, CAMK2D, CASQ1, CASQ2, CCL3, CCR5, CLIC2, DHRS7C, DMD, FASLG, FKBP1A, FKBP1B, FKBP1C, GSTM2, GSTO1, HRC, ITPR1,
JPH1, JPH2, JPH3, JPH4, MIR1-1, MIR133A1, MIR93, NOL3, PDE4D, PRKACA, RYR1, RYR2, RYR3, SLC8A1, SRI, TMEM38A, TMEM38B, TRDN

Gene list: GOBP_RELEASE_OF_SEQUESTERED_CALCIUM_ION_INTO_CYTOSOL_BY_ENDOPLASMIC_RETICULUM
release of sequestered calcium ion into cytosol by endoplasmic reticulum
Exact source: GO:1903514
